Set: chordate embryonic development
Species: Homo sapiens
Database: Harmonizome dataset GO Biological Process Annotations 2023
Description: The process whose specific outcome is the progression of the embryo over time, from zygote formation through a stage including a notochord and neural tube until birth or egg hatching. (Gene Ontology, GO_0043009)
Link: http://amigo.geneontology.org/amigo/term/GO_0043009
Set type: biological process
Association: gene-biological process associations from curated gene annotations
Measurement: association by literature curation

Genes (60):
ADAM10 ALDH1A2 ARNT2 BMP2 BMP5 BMP7 BRCA1 CHD7 COL1A1 DACT1 DEAF1 DVL1 EGFL8 FGFR1 FGFR2 FLCN FOXD3 FOXF1 FUT8 FUZ GATA3 GRHL2 HES5 HINFP IGF2
INTU ISL1 KIAA1217 LIG4 MBNL1 MYH6 NKX2-5 NKX2-6 NOG PCSK5 PKD1 PKD2 POLR2D PROX1 PTCH1 PTPRR SIX4 SOX8 STIL SULF1 SULF2 TBX1 TGFB1 TGFB3 TGFBR1
TRIM71 UCMA VEGFA WDPCP WNT11 WNT5A WNT7B XYLT1 ZNF358 ZNF568
